TG(20:3n6/16:1(9Z)/18:4(6Z,9Z,12Z,15Z))
Homo sapiens, Harmonizome dataset HMDB Metabolites of Enzymes

Link: http://www.hmdb.ca/metabolites/HMDB53755
Set type: metabolite
Association: protein-metabolite associations by manual literature curation
Measurement: association by literature curation

Genes (34):
APOE, CEL, PNLIP, LIPA, PNPLA3, MGLL, APOA4, DGAT1, MTTP, CPT1A, APOB, CETP, PLB1, CPT2, LIPC, PNLIPRP2, APOA5, APOC3, P4HB, CPT1B, CES1, CD36, APOA1, MOGAT1, PNPLA4,
DGAT2, LIPG, SLC27A1, LIPF, LIPE, MOGAT3, PNLIPRP1, MOGAT2, LPL
